SMAD1 (SMAD family member 1)
Homo sapiens, ChEA3 tissue library, urinary

Content: genes co-expressed with the factor in samples of this tissue

Co-expressed genes (300):
CTTNBP2NL, RP11-322E11.6, RP11-274B21.13, TMF1, RPL13P6, RP11-353N4.5, CH17-13I23.3, AC092835.2, RPL23AP53, OR5BK1P, RPL23AP34, C3orf86P, MT1A, RP11-15B24.5, PDE4DIPP4, RPL23AP1, TRGV3, RP11-340E6.1, ZNF267, RP11-495P10.10, DCP1A, PFN1P8, LINC00674, CH17-478G19.2, RPS21P4,
PFN1P6, TSLP, RP11-1223D19.1, MISFA, HEATR4, YTHDF3, PKD1L3, ANTXRLP1, PIK3R6, CSNK1G1, RP11-885B4.2, AC007283.4, LINC03124, RP3-465N24.5, CH17-385C13.2, AC023908.1, MRPL35P3, RP11-23J9.7, TRPV2, RP13-33H18.1, REP15, GJA9, SPTLC1P1, TRGV1, TRGV2,
CEP164P1, RP11-1223D19.2, SUGT1P1, SPAAR, PLGLB2, PTCHD3P1, FAM91A3P, BMS1P21, RP11-382B18.5, PFN1P3, BMS1P4, GCSHP3, PFN1P4, STRIP1, MIPEPP3, AC016582.2, LA16C-306E5.2, RP11-236F9.2, RP11-74C1.2, PPP1R2P1, LGALS9DP, PPP1R2, OR52H2P, MRPS31P4, GLUD1P3,
SIGLEC22P, EIF2B2, CTD-2313N18.7, RP11-157L3.6, RP11-403I13.9, RP11-303G3.6, DEFB109D, RP11-1277A3.2, RP11-84A14.6, RP4-614O4.11, WASHC2FP, CTD-2285G11.1, H3P4, CR848007.2, CCL27, KCNN3, RP11-848G14.2, RP11-553K23.2, TSTD3P, AP002884.2, PARP4P3, RP11-343C2.9, RP11-407P15.1, AC007272.3, SRP54-AS1,
ATE1OSP, RP11-402G3.5, ENPP7P1, RP11-505K9.4, INHCAP, FAM161B, RSU1P3, GPR55, RP11-402G3.3, UBE2L2, PPIEL, RFPL1, AC243587.1, HMGN2P5, CTC-295J13.3, RP11-506K19.1, RP11-369J21.13, STON1-GTF2A1L, PGBD4P3, RP11-453E17.3, AC108938.5, AC093724.2, RRN3P2, RP5-937E21.8, BLID,
ZNF705A, DYNLT5, RP11-193F5.4, FAM238A, RP11-474N8.9, GPR79P, RP11-403P17.5, RP11-508N22.9, SMURF2P1, FAM187B2P, SYNJ2BP-COX16, IDSP1, HMGN2P28, RP11-586K12.13, RP11-77K12.5, RP4-777O23.3, AC018804.6, DEFB109B, TRBV27, RP11-123K3.4, CCDC150P1, AC131097.4, HDX, AC010547.9, CTXN2,
XX-FW81066F1.2, EEF1DP7, RP11-98L12.2, FGF10, RP11-529H20.3, ADAM20P1, CTD-2207L17.1, C1QTNF9B, MBL1P, RP11-119D9.4, RP11-295P9.13, BMS1P7, AC130709.1, AC005779.2, RP11-697N18.3, HMGB1P35, PRSS51, RP11-903H12.5, CCDC192, TRIOBP, GOLGA8M, RPS10P2, OR52V1P, PIGBOS1, SH3BP5,
OR2A1, ZFP90, ZNF512, FILIP1, RP11-266K4.1, ZNF705EP, RP1-302G2.5, SIGLEC14, RNASE3, AC144568.4, TAS2R12P, WASHC2EP, SEPTIN14P19, GLUD1P2, RP11-12A20.11, TEX12, ALG1L2, OR5AH1P, OR7E47P, RP11-815J4.6, RP11-58C22.1, SPDYE18, RP11-727A23.8, FMO2, RP11-727A23.1,
AC090958.5, VWFP1, RP11-795F19.5, RP11-113D6.10, GPN1, CDYL2, RP11-81A22.5, GPR146, HCG22, VPS11, RP11-55J15.2, ZNF718, EXO5, FAM86HP, GS1-259H13.13, RP11-404P21.9, RPS4XP16, RPSAP41, HCG27, RP11-301M17.1, RP11-73B2.6, BTNL10P, BMS1P12, AC055876.1, RPS3AP34,
PRR13P2, RP11-456N14.6, ULK4P2, EIF4ENIF1, ACYP2, LRRC77P, KIF27, CTD-2666L21.1, RPL23AP51, RP11-89K11.1, RP11-472I20.5, RP11-134G8.6, RP11-458D21.5, RP11-23J9.6, OR7E13P, AC004381.8, RP13-512J5.1, UHRF2P1, ZFP92, ANOS2P, TEX21P, HSFY2, RP11-100G15.10, RP1-37E16.12, PHF24,
TPTE2P3, TRGV5, IFNWP19, CYP2G1P, FAM86FP, RNASE2, LMO7DN, CREB1, CHSY3, RP11-50E11.2, SVIL2P, DEFB109A, INTS12, NPPA, GBGT1, AC007875.2, CYP4F25P, ZNRF2P2, RP11-605P22.1, AC027682.1, RP11-1221G12.2, SEC22B, CCDC180, RP5-875O13.6, BBOF1,
TPTE2P6, EEF1DP2, RP11-756A22.7, UBXN8, OR7E12P, RP11-672F9.1, RNASE4, AGAP10P, MLIP, AC213203.1, RP11-403F21.4, ADAM21, HMGN2P27, OR6E1P, CD101, XXBAC-BPG181B23.6, RP11-231C14.6, SMIM35, RP11-119F19.4, ERMAP, NFATC3, ZCCHC18, TBC1D26, MBL3P, RP11-574E24.3
